Organism: Caenorhabditis elegans
Source: Gene Ontology annotations
Aspect: molecular function
Evidence codes: IDA direct assay; IEA electronic annotation

Genes annotated directly (3):
- jmjc-1 (Bifunctional lysine-specific demethylase and histidyl-hydroxylase NO66): enables, IEA
- jmjd-2 (Lysine-specific demethylase 4): enables, IDA PMID:24685137
- jhdm-1 (JmjC domain-containing histone demethylation protein 1): enables, IEA

GO term: histone H3K36me/H3K36me2 demethylase activity
Catalysis of the removal of a methyl group from a di- or a monomethyl-lysine residue at position 36 of the histone H3 protein. This is a dioxygenase reaction that is dependent on Fe(II) and 2-oxoglutarate.
Identifier: GO:0140680
Synonyms: histone H3-di/monomethyl-lysine-36 demethylase activity
Parent terms: is a histone H3K36 demethylase activity
